Kinase: CHEK2 (checkpoint kinase 2)
Organism: Homo sapiens
Source: KEA3, PTMsigDB library
Content: substrates from PTMsigDB

Substrates (27):
- MAPT (microtubule associated protein tau)
- BRCA1 (BRCA1 DNA repair associated)
- E2F1 (E2F transcription factor 1)
- BDNF (brain derived neurotrophic factor)
- CDC25C (cell division cycle 25C)
- ELAVL1 (ELAV like RNA binding protein 1)
- FOXM1 (forkhead box M1)
- MDM4 (MDM4 regulator of p53)
- TP53 (tumor protein p53)
- BAIAP2L1 (BAR/IMD domain containing adaptor protein 2 like 1)
- SIAH2 (siah E3 ubiquitin protein ligase 2)
- TTK (TTK protein kinase)
- REV3L (REV3 like, DNA directed polymerase zeta catalytic subunit)
- VHL (von Hippel-Lindau tumor suppressor)
- TRIM28 (tripartite motif containing 28)
- LATS2 (large tumor suppressor kinase 2)
- XRCC1 (X-ray repair cross complementing 1)
- BLM (BLM RecQ like helicase)
- H1-2 (H1.2 linker histone, cluster member)
- AATF (apoptosis antagonizing transcription factor)
- CHEK2 (checkpoint kinase 2)
- CDK11B (cyclin dependent kinase 11B)
- RB1 (RB transcriptional corepressor 1)
- E2F3 (E2F transcription factor 3)
- PML (PML nuclear body scaffold)
- PSME3 (proteasome activator subunit 3)
- CDC25A (cell division cycle 25A)
